interphase microtubule organizing center
Gallus gallus, Gene Ontology annotations

A microtubule organizing center found in interphase cells, which organize a longitudinal array of three to five MT bundles from the nuclear envelope during interphase. Each MT bundle is composed of two to seven MTs arranged in an antiparallel configuration, with the dynamic MT plus ends extending toward the cell tips and stable minus ends near the nucleus.

Identifier: GO:0031021
Synonyms: iMTOC; interphase microtubule organising center; interphase MTOC
Parent terms: is a microtubule organizing center
Aspect: cellular component
Evidence codes: IBA biological aspect of ancestor; IEA electronic annotation

Genes annotated directly (3):
- TCTEX1D2 (Tctex1 domain containing 2): colocalizes with, IEA
- MZT1 (mitotic spindle organizing protein 1): is active in, IBA
- WDR60 (WD repeat domain 60): colocalizes with, IBA; IEA
